adult ureter
Drosophila melanogaster, FlyBase phenotype annotations (phenotypic class, or the anatomical structure affected)

Proximal segment connecting a pair of Malpighian tubules to the alimentary canal in the adult. The ureter is surrounded by longitudinal and circular muscles.

Identifier: FBbt:00005732
Parent terms: is a adult Malpighian tubule segment; is a ureter; part of adult stem cell zone of Malpighian tubule

Genes whose perturbation gives this phenotype (1):
- ct (cut): ct<C145> (somatic clone) PMID:29714689
